# thecogen cell

Organism: Drosophila melanogaster
Source: Alliance of Genome Resources curated wild-type expression

The eo accessory cell that makes the thecogen dendritic cap - a cuticle-like matrix around the tip of the eo-dendrite and which encloses the soma of the eo-neuron.

Genes expressed here (11):
- svp (seven up): (pupal stage P7, in situ reporter) PMID:12606283
- B-H1 (BarH1): (embryonic stage, immunohistochemistry) PMID:1350558; (embryonic stage, RNA in situ) PMID:1350558
- pros (prospero): (pupal stage P7, immunohistochemistry) PMID:12606283
- Dll (Distal-less): (embryonic stage 16, immunohistochemistry) PMID:22307614
- Imp (IGF-II mRNA-binding protein): (embryonic stage 16, immunohistochemistry) PMID:19111951
- mir-279 (mir-279 stem loop): (pharate adult stage P9, in situ reporter) PMID:22049409; (pharate adult stage P8, in situ reporter) PMID:22049409
- nompA (no mechanoreceptor potential A): (adult stage, in situ reporter) PMID:23972598
- seq (sequoia): (embryonic stage 12, immunohistochemistry) PMID:11709187; (embryonic stage 8, immunohistochemistry) PMID:11709187; 18 more
- B-H2 (BarH2): (embryonic stage, RNA in situ) PMID:1350558; (embryonic stage, immunohistochemistry) PMID:1350558
- Desi (Desiccate): (adult stage, in situ reporter) PMID:26610608
- bib (big brain): (pupal stage P6, immunohistochemistry) PMID:9367444

Identifier: FBbt:00005173
Synonyms: external sensory organ sheath cell; neurilemma cell
Parent terms: is a eo sensory organ accessory cell
